Organism: Homo sapiens
Source: Harmonizome dataset Klijn et al., Nat. Biotechnol., 2015 Cell Line Gene Expression Profiles
Set type: cell line
Association: gene-cell line associations by differential expression of gene across cell lines
Measurement: gene expression by RNA-seq

High expression (788):
GLIPR1L1, LARP7, NR6A1, TUBB2A, FGFBP3, PPM1B, SNURF, SNRPN, BEND3, FKBP1B, PODXL, SEMA6A, SEPHS1, POU5F1, BMPR1A, JARID2, ATG4C, FZD7, GAL3ST3, DNMT3B, G3BP2, ARID3B, WFIKKN1, EXOC3L1, RND2,
TENT5B, XKR8, USO1, CACHD1, AASS, PLEKHA8, EPB41L5, PIPOX, ACVR2B, RBPMS, OAZ2, MMS19, CDYL, TUBB2B, SLC16A1, GABBR1, RNF2, MDN1, ROR1, TET1, POLR3G, PLCD1, QKI, TCF7L1, DIAPH2,
PAICS, TMEFF1, GSPT2, PALS2, NUP54, COL18A1, CCNG1, UBE2D1, VASH2, AMT, TRDMT1, KLHL7, TBCA, DCP2, FGFR1, HOMER1, MSANTD3-TMEFF1, MED28, NLN, ZNF483, KNOP1, AGTPBP1, PDE6G, TNKS2, IL17RD,
PUDP, SPAG7, SELENOW, SLIRP, DMAC2, CLYBL, NASP, ITSN1, VCL, TMEM177, HDGFL2, SC5D, NME4, PYGM, ZIC2, CIB2, AGPAT4, SLC2A3, ZNF398, HSPA12B, ARL6IP6, DTWD2, IPO11, USP28, SEPTIN2,
LLGL1, SIRAL1, HMGCR, LRRC40, REPS1, MTA3, EXTL2, THAP9, FRAT2, EXTL3, BCL2L12, CHEK2, KDM3B, TTLL4, PRKX, PAWR, ADH5, REST, SMARCA5, COPG2, YWHAH, FLVCR1, BRWD3, ORC2, SUPT3H,
HMGA1, PPAT, ZFHX2, TEX10, PGAM1, HDAC3, KCNMB4, YWHAE, ENPP1, SET, NACC1, XTBD1, UBE2K, EBPL, PDHB, HNRNPC, TMEM170A, ZFYVE9, CC2D2B, PTPN4, TRIM28, MAGI1, PANK1, SH3BGR, ADM,
TEAD4, SOCS2, SMIM20, MTMR9, FBXL19, IGFBP2, TRIM24, MAP3K4, LARGE1, PPM1J, CAPN11, COPS7B, TMEM256, PTPN13, RCN2, SSC4D, ZWILCH, GYG2, NUDT15, TSPAN18, LTA4H, RGS5, PTPRG-AS1, TLL2, GCSH,
SSB, PARD6G, MFAP2, C9orf40, CHST7, POU2F1, HIC2, LASP1NB, CA11, AKIRIN1, RRAS2, MAD2L2, SMARCA5-AS1, DEPDC1B, TOPORS, SCML2, GJC1, FZD3, PAPPA, PPIL1, NUCKS1, NRBP1, LUZP1, ZNF449, AVEN,
PBX2, ZNF678, ZNF814, HPD, ACSBG1, FAM222B, LGALSL, TGIF1, TMA16, HDHD5, KIAA1958, MAPK6, PPP1CC, SENP8, ZNF445, CIMIP2B, EARS2, ICMT, SLC13A4, KPNA6, FOXH1, ZSWIM6, ZMYND8, ADNP2, UQCC2,
KLC3, DLGAP5, DNAJC18, STK26, TNFRSF10C, ZBTB9, ABI2, ABHD17B, CILP2, SLC25A13, NAP1L4, MSMO1, IGF2BP2, WWC2, SEPTIN10, ATPAF1, CDC14B, BTBD2, SPINDOC, FERMT2, DCPH1, CA14, CNNM2, MYL6B, NAP1L1,
CKS2, DNAJB5, IGF2BP1, POMGNT2, LSM6, DAZAP1, HELLS, ZBTB39, NAALAD2, ERCC2, KDM2B, ZFR2, CTSV, PTPRG, ASMTL, DNMT3A, NECTIN3, ZCCHC17, ZNF771, RNF138, TMEM88, SVBP, N4BP3, EIF4EBP2, JADE1,
VANGL2, MT1F, GRIK5, SFXN5, ORC4, JPH4, SMARCC1, CHD7, TMEM160, ARL5A, SEMA3G, EIF4E2, E2F5, RPRD1A, AKAP7, RDH12, STEEP1, NRN1L, CARHSP1, CALM3, GMNN, AFDN, SERAC1, ZCCHC3, THBS4,
FAM53C, C18orf54, PPP2CB, PKD2, OSTC, C1orf54, WDFY2, LARS2, ACTA1, LRIG1, GNB4, PHLPP1, DPY19L3, MIS18A, FAM169A, BCKDHB, ANKRD6, WDCP, ARID3A, XPO1, ANO10, ZNF385C, CAND2, RMI2, LGR4,
ZBTB34, NUTF2, BCL9, SMARCD1, CNN1, ZYG11B, SINHCAF, JAM3, CCNT2-AS1, SEMA6C, MEGF8, PTBP2, TSGA13, PSIP1, BOD1, SRBD1, CSRP2, HMG20A, RBM12, TCN2, BTRC, MED12L, MSH6, STIMATE, CDC25A,
PAQR3, ZNF518A, SRF, UST, INTU, LOC389831, PABPN1, SESN1, LYRM4, GMFB, SLC4A7, TTYH1, RMND5A, SMYD5, LCTL, DMXL1, FANCD2, DNAJC28, NES, AGPAT5, SOCS1, RPSA2, CYP20A1, TCF7L2, ZDBF2,
CENPH, SEPTIN11, FAM117B, FBXO30, CDKL5, TAGLN, WDR48, MATR3, UBA3, BAG4, CAMTA1, DCAKD, HIKESHI, DZIP3, ARHGEF25, ZNF134, RASL11B, FABP3, METAP1, RCOR2, ADGRA3, TLCD5, ACBD7, FKBP3, WDR18,
GFPT2, ARG2, JMJD1C, APOE, SLC2A4, CCNJ, ZNF280C, G2E3, ASMTL-AS1, TBPL1, ARL5B, ZNF462, ZMYM4, TAF1B, NLGN3, TFAM, SHPK, BACC1, FLJ44635, STAR, KLHL25, LUC7L, MED20, ZNF22, BCL2L2-PABPN1,
PLEKHJ1, POFUT3, LOC100128908, TOMM5, MIS18BP1, ARL2, ALDH7A1, MIER2, TMEM167A, SELENOH, MYH10, C11orf58, APOC1, AUH, FBXO24, KDM4D, ZNF595, AEN, ISCA2, FUT2BP, AUNIP, CD4, SERPINH1, PPP2R1A, MCRIP1,
B4GALNT3, AUTS2, CPS1, ARHGAP44, IGF2BP3, ZMYM1, DYNC2H1, RNGTT, FKRP, PMS1, RCBTB2, PHF13, IRAG1, ZNF708, MYL9, SCARF1, DNAJC8, CASP3, SETD5, CELF5, HAUS4, CCDC71, NYAP1, G3BP1, ORC3,
SUFU, TMEM64, SNX2, CFDP1, ATP5F1A, ERG28, ZDHHC18, NPR1, RASGRP4, MSH2, ITM2B, CELF1, RANBP1, ARRB1, SERBP1, ARPP19, ATP5MC3, GRK3, EIF1AX, WDR38, ANKRD13C-DT, PMEL, EFNB3, G6PC3, RBM27,
HNRNPA1, STON1-GTF2A1L, MTF2, DDX39B, KLHDC3, ISOC2, PRMT1, NCKIPSD, NSL1, TIMM22, USP9X, HACE1, GINS1, RASL10B, ATP6V1G2-DDX39B, CCDC117, PTK7, TBC1D22B, BCLAF3, DENND5A, HECTD2, MEX3D, FBXO10, ZFAND6, MED16,
GNG5, LRP4, IPO5, MEX3C, EMILIN3, SIRT4, ADGRV1, COA1, RYBP, MRS2, TMEM170B, MASTL, UBTD2, KCTD17, FAM229B, HNRNPA0, ADGRL1, GSTCD, LIG3, DRP2, SKI, LOC100506990, FZD2, NUP43, RBM7,
TRPC1, KLHL23, WDHD1, L2HGDH, STRN, CEP83, RCBTB1, SESN3, CISD2, MIR497HG, RIDA, PRDX4, CHST6, MFAP1, HMGN3, GBA2, CNFN, PHOSPHO2-KLHL23, PPP4R1, MARK4, QSER1, NT5DC2, MRPL28, ABRACL, METTL16,
SV2A, ZNF784, SNHG5, CTNNBIP1, FKBP8, ZNF426, PYM1, KYAT1, AS3MT, ZNF74, PRR14L, CYP2S1, FOXN3, CAVIN4, GPM6B, MORF4L1, CAND1, NTAN1, KCTD6, TOMM22, ATG10, UBE2D3, RNF38, CBL, TARBP2,
ALS2, SHF, EMILIN2, HSD17B4, KIF1B, RSU1, UBE4B, ITGA7, AQR, PPP2R3B, SLC25A15, ALG6, ZNF444, CBR4, NXN, KCMF1, MT1X, MAP2K4, ZMYM3, SAR1A, NLK, CCDC181, HIPK1, LOC100287015, ATG5,
ELOVL6, SMO, GPN3, MGA, AMOTL1, PSTK, NRGN, KXD1, SULT1A2, TFB1M, REEP2, SKIDA1, ALDH6A1, GTPBP8, CXADR, ZNF22-AS1, SAP130, NECTIN2, COX16, NGFR, OSBPL6, RPL23A, LNP1, AP3B1, PCNX1,
DPYSL3, NQO2, SWT1, ADSL, CAPRIN2, GDF1, FAM171A2, NUDT21, HEMK2, AMD1, LRP6, DESI2, TEDC2, FLOT2, SRSF7, SYNJ2BP-COX16, ITGA2B, CERS1, IDH1-AS1, OIP5-AS1, HSPA4, GSTA4, FZD5, CDC34, LRP8,
GTF2E1, WASF1, MCRS1, INPP4A, BBS7, AGFG1, RAPGEF2, PFN1, WDR89, SMAD5, CCNC, PPP1R12A, KPTN, BAX, DMAC1, DEF8, RFTN2, STRADB, TAF4B, ZNF101, C1QBP, ZNF281, TPGS2, GPRASP1, NDUFB6,
ACOT7, CDC42, NDUFS4, TMEM216, KCTD14, WEE1, MPP2, CARM1, TRAF3IP2-AS1, TRIM37, TMEM38B, HSDL1, RPL15, RIMKLB, SH3D19, LAMA2, SEC61A2, RAC3, HVCN1, GPR75-ASB3, GET3, ELAPOR2, TARS3, CTNNB1, TJP1,
POLDIP3, KLHL41, EXOC6B, MBTD1, IMPACT, ALMS1, ZCCHC10, SHISAL2B, ZNF714, PRODH, PPP4R4, TFCP2, FRAS1, EHMT1, LOC439994, TSPAN9, EIF4E, LSS, ASB3, UNC119, NUP93, CLN8, BPTF, ELP2, GLYR1,
FDFT1, SRRM1, TSPAN6, CEP78, COL2A1, LRP4-AS1, NEBL, FAM234B, AIF1L, THRAP3, CDON, VGF, PRICKLE1, TMEM41B, GLDC, SLC30A9, TNNC1, ABRAXAS1, KIF17, MIR4707, CRKL, CDIP1, NUDT7, PXYLP1, DCHS1,
SACS, TERF1, BORCS7-ASMT, NBEA, NYNRIN, TTC28, ZNF813, DEAF1, LINC00641, DOCK1, RAB8B, PLIN5, FGFR3

Low expression (785):
MBD1, FBRS, RELA, DAZAP2, TMEM106C, MPIG6B, IFNAR1, ASB8, ZHX1, FOXRED2, PLP2, MIDEAS, PARP12, MYH9, CAT, RAB22A, URB1-DT, THUMPD2, CCDC125, TERF2IP, SLC11A1, PRR34, TICAM1, SOAT2, OFD1,
TSHZ1, SPRYD3, PRR34-AS1, RCCD1, GGNBP2, JUNB, PTGR3, CBX4, SLC30A4, SYVN1, PRR14, ZNF700, NIT2, LOC100268168, INO80B, TEX261, MFSD6, ATF6B, SMG7-AS1, ALPK1, AGPAT3, UHMK1, ZNF436, SUN2, DENND1B,
IAH1, MBNL1, FAM120A, PTCHD3P1, USP47, MED8, FAM111B, LINC01588, MED10, ABHD14B, URGCP, SLCO4A1-AS1, ALOXE3, DPP7, SNORA24, MLLT6, NEK7, MBNL1-AS1, TXNDC11, MT-TD, H2BC15, SQOR, ATP7A, ITGB7, POMT1,
GLE1, MARCHF5, TMEM79, IQCN, DDX56, ZNF800, ZNF280D, CSRP1, CASP4, TRIM7, RXRB, ABCA15P, CRTC2, DCAF6, MPZL3, PHC3, GARIN1A, COMMD3, ABCB9, KMT5A, SLC35E1, PLD6, SLC23A3, KAT2B, FBXL8,
CELF6, ISY1-RAB43, HSF4, JOSD1, LOC100506114, RRN3, ZFP91, ZNF575, SRPRA, TMOD4, RUNX1, TXNIP, CDHR2, ACSL1, ISY1, IFIH1, SEC16A, SLC50A1, GBA1, SNHG8, RPS10P7, LINC02901, PRDM4, APPBP2, PDIK1L,
SLC2A9, ZNF93, NSD1, RCOR3, SRPRB, ANAPC13, PLA2G4C, CYP1A1, ACTRT3, OXSM, ZNF253, BTBD6, SHOX2, TLE5, KDM1B, L3MBTL2, H2BC18, MATN1, TEX264, MTND2P28, TNFRSF10A, RAI1, MBP, COPG1, ZNF410,
BECN1, ERCC5, MIR548D1, POFUT4, EMC10, LINC-PINT, MCCC1, GARIN5A, NFIX, GOLGA1, SYNE3, NSRP1, CBR1, MATN1-AS1, TRAF3, MYADML2, ITPRID2, ZBTB11, CPT1A, MUC20, MALAT1, CSAD, EID3, RNF6, SLC22A5,
CCNP, LOC100134368, SLCO4A1, LRRC23, MANEAL, LINC00921, TMEM87A, HLA-F-AS1, SPR, PI4KB, PBLD, VDR, PPP1R27, TMCO4, MID1IP1, BCL3, CMPK1, SLC35A2, RSPH1, TNFRSF10A-DT, PWWP2B, VPS50, TAPBP, TNRC18, AIFM2,
IRAK4, SBDSP1, RNF103-CHMP3, LOC153684, LOC100128077, FBXO32, KCNJ14, SATL1, SLC26A1, ARRDC4, TRIM25, PRKAA1, SPAG5-AS1, BOLA1, DCST2, MT-ND4L, ZNF688, TMEM267, FAM91A1, HM13, FCRLB, BACE2, AGBL2, MEGF9, LOC100506544,
ADCK2, APOOL, MIR555, ARL13A, NFIA, TRADD, ZNF148, SMARCC2, MARF1, NMRAL1, ZNF584, LOC399815, BLOC1S3, CYB5R1, MIR4258, ZKSCAN1, CYB561A3, PRDM12, CNTD1, RASA4CP, CDK2, IGHMBP2, RNF103, VTI1A, FBXO43,
LOC100506476, CPLX1, TPK1, TMEM62, SUSD6, FBXL17, C2CD2L, PPARA, CDKN2D, BIVM-ERCC5, KCTD13, WHAMM, LOC100510710, IQCE, TRIM4, MYO19, MBNL2, SLC37A1, ZFP91-CNTF, CIDECP1, CFLAR, LNPK, MIR671, DPP9-AS1, BOLA2,
LMO7, COQ9, NT5C3A, CHMP3, TMEM138, PPP1R3E, SIRT7, PLEKHA2, CIRBP-AS1, MTG2, KIFAP3, DUSP2, CCNE2, DNAH7, YY2, EDEM1, USP38, DND1, DPH3P1, CBR3-AS1, OSR2, ABHD15, BAZ1A, SIRPB2, TIFA,
UVRAG, POLK, MYL5, HERPUD1, ABCA12, CNPPD1, CFLAR-AS1, TWF1, LTBP3, TESK1, MBD2, FAM81A, LRP11, SAMD10, SLC25A28, PSMC1, SPOP, RBM18, CIMAP1B, IRF5, IQCH-AS1, MFSD1, CCNI2, CFAP157, HP1BP3,
IL15RA, C5orf24, PBK, UBALD2, LINC00963, KLHDC10, FOXD2, CBR3, HOXB3, LTO1, HIPK3, CBX8, KLHDC1, SCD5, MAP3K2, PPP4R3B, COG1, SMARCA2, GBA1LP, RAD50, EIF4G2, ERBIN, BROX, STOM, M1AP,
TLE6, PRKCH, RPLP0P2, TRIM41, TYK2, HTATIP2, STX4, PTPN18, ARRDC2, DAP3, ALDH3B2, IDUA, ASH1L, ERVK13-1, TVP23B, ZBTB41, MAFK, CBFB, DNAJB12, FCMR, H2AC13, JMJD6, PSMG3, LOC100506314, MICAL2,
CDKN2C, CALCOCO2, GPSM2, CRYL1, NUDT19, TLE2, SURF1, NFE2L2, RBL2, HARS2, NAIP, MIR4647, LRP10, NME3, ERGIC2, NFIC, ZBTB7A, PRC1-AS1, HOXB7, GBP3, LRRN4CL, PCGF1, TCEAL1, CEBPZOS, SERTAD2,
CTHRC1, DDIT3, MR1, ABHD16B, QNG1, PHF19, PIGW, TPRA1, GBP1, LOC646214, VMA22, ATAD2, VEGFB, MIR23AHG, LPGAT1, MIP, PSD4, RAD9B, FAM89B, DNASE2, WASHC1, SMG9, MOB3C, NEAT1, MTDH,
PARP16, DDRGK1, ACBD4, RPRD1B, CBX7, PSMB9, ABHD14A, CAMTA2, ELOVL1, LPIN1, AHRR, NAA20, TEX22, DMTN, LOC100132356, ATF5, TTC39C, HIVEP2, CHURC1, WDR13, MIR548AA1, IL15, CDK19, MIR1825, ZNF503,
MT-TP, TMEM117, DPP8, NRAV, DCAF4L1, REPIN1, MTSS1, NDUFAF3, DNAJC27-AS1, ZNF436-AS1, MIR3614, ACOX1, ZBTB11-AS1, KCTD18, CXorf38, AUP1, CBX6, MIR4751, TBL2, GTF2H1, CDC26, RTF2, GPSM1, GOLGA2, SLC25A51,
MIR4667, SLC4A1AP, GALR2, SLC34A3, FOXD2-AS1, LRRC58, FAM111A, SBF2-AS1, ZNG1E, CCT6A3P, TNFAIP1, RNF40, LNPEP, IFITM10, MVP, PTK6, LGALS8-AS1, MTMR4, DYNLT4, DCLRE1C, MBTPS2, SLC22A20P, CWC25, LENG9, CHPF2,
CCP110, PSMB8-AS1, TIMM17A, CCZ1, CTSW, ZNF844, FAM204A, FTH1P3, MAT2B, MAPK11, PYCARD, C7orf25, TMEM184A, AKT1, USE1, UBC, PHF2, S100A6, TAPT1, GRAMD2A, SLC35B2, SMPDL3A, ACTL10, KEAP1, AMZ1,
MIR3620, TMUB2, TSLIG3C, TET2, GLCE, CHD3, C9orf78, LRP5, ABHD2, MIR570, LRRC56, RIPK4, CCND3, SDCCAG8, TAP1, MT-TM, CGAS, DENND4A, ASXL1, PATL2, LLPH, AP5Z1, LINC01134, MBOAT1, LOC100129781,
RABGEF1, LDLRAD1, WDR55, ZFYVE19, HCG27, FOXK1, SUMF2, IDNK, FAN1, YIPF4, DNAJC15, GOLGA3, TXNL4B, GEN1, CTSA, CASP7, LAMA3, NIM1K, AGPAT2, SUV39H1, COXFA4L3, VPS9D1-AS1, LETMD1, TOR3A, NR2F2,
SETD6, NIPAL3, FAM86HP, TSPAN1, PRRG4, SLC68A1, SIL1, HCFC2, VEGFA, TBC1D10B, WDR73, HLA-F, TMEM151A, MIR4690, SNHG20, ZFAND2A, C9orf43, IL10RB, CPTP, PAK2, TMEM175, APOL6, MORC4, ZFYVE28, MIR4754,
ANO1, DLL4, POLE3, SCAND2P, PSMB8, ZFP36, LYSMD2, NFX1, SERINC1, EXOC3, XRN1, NFKBID, COX19, CASP2, LOC284600, RAE1, RPL32P3, BTN3A3, FBXL19-AS1, STX10, ADAT1, RPPH1, TTLL11, CAMK2B, CSGALNACT1,
ANKRD52, ODR4, USP16, TUBB1, CLPTM1L, IRF9, SIRT2, FAM174A, VPS37B, F12, PARP3, TBC1D2, MIR3936HG, SOS2, UBE2B, SCAMP3, TMEM140, SPOPL, ELK4, SLC30A7, GALNT18, ARFRP1, PITRM1-AS1, TTC13, MEIOB,
SYTL3, WSB2, NR1D1, VPS11, SLC39A6, MLKL, HYI, ZNF524, WDR5B, LOC286437, PURB, TUT7, PTP4A1, OSBPL2, ATF7, NFKBIA, SYCP2, MLANA, CUL9, STK38, OCIAD2, RMC1, SDCBP2-AS1, FAM24B-CUZD1, CRCP,
SBDS, DPP9, TRIM52, ANKRD13D, YRDC, BID, OAS1, NFKB1, CCDC163, TTN, GPX1, SNHG15, RUBCN, SLC35E3, RXYLT1, CRTC3, LOC283335, SMAP2, ABHD11, EOLA1-DT, RARA, PDE8A, NAPRT, TSC22D4, SFXN3,
IER5L, CARINH, PHF20L1, LOC100652999, RAD23A, ELF4, HSBP1L1, OSGIN2, ACAD9, RN7SK, SERINC3, SNORA55, TMEM268, TIPARP, UEVLD, TMC2, OAF, IRF2BP2, LRP5L, ETFDH, KCNAB2, SARM1, TYMP, TRIM38, RBM22,
NABP2, CTDSP1, KLF4, TREX1, ALDH1A3, TMEM44-AS1, SAR1B, RASSF5, LOC401127, LENG1, DTX3L, SP100, AHR, REV3L, PIK3CA, SDHAP1, AP5S1, ITPR3, JTB, RNF13, SMYD2, FTSJ1, NCOA6, MROH1, MRPL24,
SETD7, VAMP2, TOM1L2, THAP5, SLC1A4, MT-TQ, H3C10, TRIB3, MIR4315-2, ANKRD13B, ITCH, KCNJ5-AS1, PKD2L2, WDR53, RBM41, PLEKHM1P1, TOB1, CORIN, SQSTM1, ENTPD3, CDK20, C6orf89, LDHAL6A, LOC100505771, RAD51C,
TRIM11, TLR1, BCL2L2, CARNS1, FOSB, ELMOD3, MT-ATP8, AFG3L1P, B2M, PPCS

Gene set: PA-1
Human ovary ascites teratocarcinoma cell line. The line was established from cells taken from ascitic fluid. (BRENDA Tissue and Enzyme Source Ontology, BTO_0001591)
